Factor: Stra8 (stimulated by retinoic acid gene 8)
Organism: Mus musculus
Source: ChIP-Atlas target genes
Method: ChIP-seq peaks within 1 kb of the transcription start site, averaged over public experiments; at most 1,000 genes are listed

Genes ranked by mean peak score (1000):
Dip2c Sgpl1 Sdk1 Zyg11a Hif1a Prss50 Rnf103 Glce Tcf12 Myo5a Spdya Btbd1 H2ax Stag1 Hfm1 Smap2 Lpgat1 Setdb1 Syt14 Vcl Rnf11 Neto2 Cux1 Iqcb1 Eaf2
Ticrr Kpna3 Pgm2l1 Asmt Baz1b Sirt1 4930524B15Rik Mrpl17 Kansl1 Utp3 Med21 Eif2b3 Lsm14a Nfat5 Hint1 Ep400 Mis18bp1 Rab8a Pbx3 Spmip4 Cyld Lrrc42 Ift25 Hormad2 Rrm2
Rad51ap2 Magi3 Pparg Ddx50 Fmnl3 Frg2f1 Foxj3 Ly6k Mphosph8 Ints7 Dtl Meioc Alms1 Cdv3 Txnl1 Radil Acer3 Tsc22d2 Slc25a42 Rel Zfp280d Zranb3 R3hdm1 Epb41 Kmt2c
Kif23 Mgat5b Zcwpw2 Azi2 Adam10 Ipo9 Stard7 Ppp3cb Gna12 Serpinb6a Ripk1 Hipk2 E130308A19Rik Cited1 Adarb1 Afg2a Nudt6 Pdik1l Snrnp70 Dhrs13 Zfp518a Lrba Cecr2 Nphp3 Top6bl
Fmc1 Taf4b Ubl3 Mdc1 Fchsd2 Usp3 Tmx4 Dennd1a 1700003F12Rik Syce1 Primpol Casp3 Pms2 Aimp2 Sgf29 Sec62 Ubtd2 Ing5 Ptpn2 Qki Kras Sycp2 Dock3 Bub1 Nob1
4930447C04Rik Hspe1 Hspd1 Cdk12 Iho1 Meiosin Nampt Trmt2a Ranbp1 Fbxo47 Rnf111 Qrich1 Ncoa3 Mtrf1l Gm17266 Spred1 Ddx43 Morc2a Garre1 Usp32 Ubxn7 Zbtb41 Itsn1 Cryzl1 Zfp523
Adnp Tc2n Cltc Tab1 Rnf138 Nfatc3 Tecpr2 Majin Cinp Yars1 S100pbp Dtnb Rad51ap1 Ferry3 Akap13 Trim44 Exoc6b Zmym4 Smarca4 Tnrc6c Arhgap35 Tanc2 Rab43 Arid1a Dek
Herpud2 Clic4 Bod1l Nr3c1 Kif1b Sptan1 Myrf Krcc1 Taf15 Paip2b Dnmbp Cbfb Lacc1 Ccdc122 Esyt2 Emc2 Setdb2 Gm45935 Cab39l Scaper Gmeb2 Zfyve9 Ubxn2a Dhps Usp31
Rasal2 Agbl4 Vezt Pik3c2a Fgd6 Cox20 Stk31 Camta1 Tsc1 Slc22a5 Ppwd1 Gins3 Cenpk Sntb2 Rnf17 Rbm46 Cdc42bpa Ppp1r15b Zbtb5 Smc1b Zfp672 Ppp1r13b Nmt2 Cenps Hnrnph1
Cep126 Ttc3 Rnf157 Pigp Srrm2 Rbpms2 Rapgef6 Acss2 Celf2 Msh5 Appl1 Myadml2 Kifc1 Napepld Brap Acad10 Tfdp2 Stxbp5l Carm1 Hells Ddx5 Cep95 Sgsm3 Avl9 Nrbp1
Lpin2 Cnnm2 Zfp398 Pak1 Nfyc Pdzd8 Hectd2 Cirbp Itsn2 Dsel Ing2 Terf1 Pkn2 Ino80 1700028K03Rik Terb1 Ncdn AU040320 Ttc14 Tesmin Vps54 Tmem267 H3f4 Eif1ad Banf1
Rhox11 Prepl Camkmt Zbtb21 Ezh2 Zbtb37 Ift81 Neo1 Ccne2 Fzd3 Sod2 Marchf8 Ralgapb Pfn4 Esco1 Chmp7 D5Ertd579e Slc25a25 Naif1 Slc22a21 Ndrg3 Prrc2a Clspn Cdk5r1 Tex30
Specc1l Ints5 Ugt8a Ppp2r5e Aff4 Senp6 Phf21a Slc16a1 Hapstr2 Cdk20 Zbtb44 Rnf214 Pcsk7 Naf1 Ctnna1 Tatdn2 Sfr1 Rbm27 Luzp1 Trim59 Mat2a M1ap Dcaf1 Atad2 Rae1
Kctd3 Ice2 Smarca5 Prdm4 Mtpn Aunip Mark1 Fam120a Fam169a Nufip2 Pals1 Hnrnpr Hormad1 Sfmbt1 Brca2 Pdf Atr 1700065D16Rik Sik2 Eml5 Bmi1 Rbsn Hsp90aa1 Pitpnm2 Pkm
Atf6 Rbm25 Pou2f1 Ndufa6 Itgb1 Cplane1 Tpgs2 Ptpra AW554918 Slk Exoc5 Ap5m1 Madd Gm7972 Skic2 Nelfe Eif2s2 Adad1 Ptk2 Prpf40b Mib1 Wnk1 Rfx1 Lrrc58 Nudt19
Sanbr Smyd3 Mei4 Rmnd5a Hnrnpf Prkd3 Srsf9 Pik3r3 Pank3 Lrig2 Kbtbd12 Pde3b Larp4 Kctd6 Snrk Lmna Slc35b2 Pim1 Parp6 Dck Cdan1 Yipf2 Timm29 Cenpf Cbx1
Scoc Bicd1 Tlk2 Stk33 Sumo2 Oxsm Ngly1 Zswim9 Usp9x Ppp1r3e Lig1 Hsf2bp Parp12 Tprkb Nat8f1 Htra2 Ggact Taf7l2 Cdip1 Txnrd3 Med7 Timm50 Rdx Hmga1b Hmga1
Taf11 Cenpw Stk38l Pigl Ncor1 Gatad2b Dapk2 Tsc22d3 Nup62 Il4i1b Xtbd1 Atf5 Aak1 Rock2 Ncbp3 Ccp110 Pemt Ogdh Brpf1 Tbc1d10b Mylpf Rrm2b Rnf149 Mrpl35 Mcm6
Letmd1 Thrap3 Prdm9 Pacs1 Hmox2 Kctd9 Ell Cdca2 Ppm1g Dmc1 Prpf19 Nefh Ap1b1 Matr3 Rnf19a Nagk Zfp217 Exd2 Usp40 Slc30a4 Prps1l3 Phf13 Mipol1 Dlg1 Dhx9
Cdc42 Dexi Chmp6 Atp9b Cstf2 Serinc3 Rbm4b Cs Upf3a Ube4b Kdm5a Ercc6l2 Ddx42 Ccdc47 Bicdl1 Trank1 Tut4 Ddx59 Hapstr1 Zmpste24 Vps13b Gab2 Wrnip1 Nat8f4 Ints13
Fgfr1op2 Trpc1 Syce2 Atg12 Ap3s1 Nup153 Hykk Glg1 Mapt Gclm Rabgap1l Jmjd1c Cutc Cox15 Ccdc88a Tex12 Ubap2l Mbd4 Ift122 Get4 Camta2 Ltap1 Zbtb18 Otud1 Larp1b
Kif2a Ywhah Tpst1 Ndufaf5 Esf1 Ankrd29 Pbld2 Hnrnph3 Mlf1 Spryd3 Lypd4 Fxr2 Dmrtc2 Sec22b Nus1 Gid4 Asf1b Ap3d1 Usp49 Mtln Tia1 Srsf1 Kdm2a Zswim5 Smarce1
Rnpc3 Dhx8 Adss 2310061I04Rik Fem1b Specc1 Kif1c Kansl2 Inca1 Per3 Megf8 Faf1 Htt Nudt1 Brpf3 Baiap2 Stx12 Ddx20 Afmid Ate1 Ap3m1 Adk Amd2 Amd1 Apcdd1
Numa1 Pdlim5 Patl1 Lrig1 Obi1 Meiob Snrnp48 Smad5 Dcps Slc43a2 Tars2 Maco1 Gjc1 Fth1 Tdrkh Rps6ka5 Ssbp2 Rab6a Macrod2 Capn7 Brwd1 Utp14b Hcn1 Cep41 Acsl3
Ssh2 Rsbn1 Rfx7 Unc13b Sycp3 Zscan2 Snu13 Rnf14 Ptp4a2 Oaz2 Cdkl2 Polr2a Paip1 Jak2 Smg9 Poln Haus3 Ssb Mtmr10 Man1a2 Cfl1 Cdc42se2 Zgpat Fbxw9 Arfrp1
Zfp367 Zbtb8os Rbbp4 Prpf39 Cep85 Syn3 Sppl3 Rptor Mcl1 Endov Zfand5 Plekha1 Kansl3 Ube2n Stk25 Nup58 Lrch4 Yaf2 Suz12 Slbp Gpcpd1 Crtac1 Thap4 Gpbp1 Fbxo21
Atg4b Sun1 Hprt1 Eps15 Hnrnpa2b1 Far1 Cbx3 Acot7 Vamp9 Pole4 Mphosph9 H4c12 Mtrfr Vps18 Glt28d2 Sbno1 Mycl Ddb2 Ark2n Tbc1d14 Gtf2a2 Figla Atf7ip2 Ube2t Traf5
Slc25a31 Nf2 Hnrnpm Cers5 Kdm2b Snx5 Mgme1 Braf Pak2 Nop14 H1f10 Grk4 2300009A05Rik Stx16 Magi1 Anapc5 Zfp318 Hdac4 Ralgps2 Ran Ppfibp1 Nacc1 Nabp1 Aebp2 Tbc1d20
Rcn2 Pcbp1 Cpped1 Atf1 Zfat Tbc1d10a Scap Oasl1 Tmem65 Mrps35 Scmh1 Mark3 Ubxn6 Slc25a33 Sh3gl1 Hdgfl2 Tsga10 Tef Pafah1b2 Reck Rapgef1 Ppp2r3a Nsmce4a Smim19 Slc20a2
Sack1g Fam204a Adcy7 Timeless Rab5a Psmd1 Mios Arpc1a Zdhhc6 Zbtb39 Vti1a Rnf216 Coil Strn3 Ap4s1 Zhx3 Swsap1 Snx27 Rusc2 Rnf24 Mcm5 Ppp4r4 Mpc2 Dcaf6 Bms1
Abca2 Shprh Pds5b Nudt2 Malt1 Kif24 Copb1 Tex11 Slc31a1 Ralgapa1 Parp11 Fkbp15 Extl3 Zfp715 Sarnp Ormdl2 Gpat2 Dnm1l Bcl2l13 Ap1m1 Sacm1l Herc2 Cuta Bbx Zcrb1
Pphln1 Fnip1 Ctcfl Atad5 Cep15 Tgfbr1 Otud7b Iws1 Fhip1b Capstert Arhgap32 Nckap1 D3Ertd751e Zfp617 Xndc1 Rnf121 Ranbp9 Pxmp2 Pole Eif4e2 Cul5 Dgat1 Ccna2 Zfp786 Trp53bp2
Terb2 Setd1a Rxylt1 Patl2 Bcl2l1 Srsf4 Ska2 Prr11 Ica1l Crnkl1 Cfap61 Cdk11b Thbs3 Mtx1 Eif2s1 Eef1akmt2 Atp6v1d Arf4 Zfx Zdhhc21 Yes1 Ikzf5 Etaa1 Bmpr2 Acadsb
Vcp Sdhaf2 Rpl35a Nktr Mmadhc Iqcg Echdc1 Crip2 Cpsf7 Prpf3 Sertad2 Nfxl1 Mrfap1 Kcnj11 Hnrnpul1 Zfp866 Hmgb1 Cdkn2a Zmynd11 Vti1b Top2b Tent4a Raph1 Psmc2 Dnajc2
Rbm6 Otud4 Casp8ap2 Ubn2 Traf3 Tars3 Smc3 Lipe Arrdc2 Stip1 Rnls Rfwd3 Nucleolin Ints8 Dot1l Srbd1 Rac1 Nsfl1c Gars1 Ttc39b Surf4 Stkld1 Pigu Khdc4 Alkbh3
Acat2 Pde8a Npat Hcn3 H4c11 Atm Ttll11 Tbccd1 Pkd1 Fbxo10 Dnajb11 Slc68a2 Cdr2 Stk38 Nasp Dgkd Scaf8 Rab14 Poldip3 Grk5 A430005L14Rik Zcwpw1 Lemd3 Hmces Rnf19b
Fut8 Atxn2l Zfp800 Zfp580 Timm21 Pwwp3b Fbxo15 Vps36 Mre11a Map2k1 Ipo5 Ankrd49 Thop1 Strbp Prkn Pacrg Hexim2 Elp1 Crebzf Auts2 Angel1 Abitram Zfp39 Ythdf2 Syn2
Por Arid2 Phf20 Pank2 Dazl Cdk8 Ccdc181 Ube3c Rpap2 Phf10 Myo9b Haus8 Gpsm2 Glmn Cab39 Tax1bp3 Hic2 Emc6 Wbp4 Swap70 Rab5b Mlxip Elf1 Xpo4 Btf3
Tubd1 Rps6kb1 Txndc12 Tmem39a Senp3 Btf3l4 Zmynd19 Tepsin Susd6 Ndufaf8 Cntrl Chtop Ank Afg1l Stt3a Stra8 Ptpa Prrg2 Nosip Dzip3 Crat Cip2a Bptf 2410002F23Rik Ptpn9
Phtf1 Noc2l Gorasp2 Gmds Dnajb1 Dmxl1 Chchd6 Aph1b Abi2 Smpd2 Slc27a2 Rcor3 Ppil6 Mcmdc2 Fitm2 Wee1 Nup214 Dmrt1 Zmym6 Sec61a1 Phax Dgkz Aldh7a1 Sugp2 Slc5a6
